Rhodococcus globerulus: curated Gene Ontology annotations
Source: UniProt-GOA
Evidence codes: EXP inferred from experiment

aliphatic aldoxime dehydratase activity (molecular function, GO:0034013)
- oxd (Aliphatic aldoxime dehydratase): enables, EXP PMID:14556637
